GO term: wound healing
Species: Macaca mulatta
Database: Gene Ontology annotations
Description: The series of events that restore integrity to a damaged tissue, following an injury.
Identifier: GO:0042060
Parent terms: is a response to wounding
Child terms with annotated genes: plasma membrane repair (22); wound healing involved in inflammatory response (4); blood coagulation (90); positive regulation of epithelial cell proliferation involved in wound healing (6); angiogenesis involved in wound healing (9); epiboly involved in wound healing (19)
Aspect: biological process
Evidence codes: IBA biological aspect of ancestor; IEA electronic annotation

Genes annotated directly (2):
- FGF10 (fibroblast growth factor 10): involved in, IBA; IEA
- DCBLD2 (discoidin, CUB and LCCL domain containing 2): involved in, IBA; IEA

Genes annotated directly: involved in, IEA (22):
- C4H6orf89 (chromosome 4 C6orf89 homolog)
- CDKN1A (cyclin dependent kinase inhibitor 1A)
- COL3A1 (collagen type III alpha 1 chain)
- CORO1B (coronin 1B)
- EPB41L4B (erythrocyte membrane protein band 4.1 like 4B)
- ERBB2 (erb-b2 receptor tyrosine kinase 2)
- FGF1 (fibroblast growth factor 1)
- GATA4 (GATA binding protein 4)
- HPSE (heparanase)
- IGF1 (insulin like growth factor 1)
- INS (insulin)
- MIA3 (MIA SH3 domain ER export factor 3)
- MYOZ1 (myozenin 1)
- NOG (noggin)
- NOTCH2 (notch receptor 2)
- PAK1 (p21 (RAC1) activated kinase 1)
- PDGFRA (platelet derived growth factor receptor alpha)
- SMPD1 (sphingomyelin phosphodiesterase 1)
- SRF (serum response factor)
- TSKU (tsukushi, small leucine rich proteoglycan)
- WNT5A (Wnt family member 5A)
- YAP1 (Yes1 associated transcriptional regulator)

Genes annotated directly: involved in, IBA (7):
DST, PPL, DSP, PLEC, MACF1, EVPL, ARHGEF19

Further genes annotated to more specific terms (144):
- A0A1D5QK65
- A0A5F8A6J7
- ACVRL1 (activin A receptor like type 1)
- ADAM17 (ADAM metallopeptidase domain 17)
- ADRA2A (adrenoceptor alpha 2A)
- ADRA2B (adrenoceptor alpha 2B)
- ADRA2C (adrenoceptor alpha 2C)
- ANGPT1 (angiopoietin 1)
- ANGPT2 (angiopoietin 2)
- ANGPT4 (angiopoietin 4)
- ANGPTL1 (angiopoietin like 1)
- ANGPTL2 (angiopoietin like 2)
- ANGPTL3 (angiopoietin like 3)
- ANGPTL4 (angiopoietin like 4)
- ANGPTL6 (angiopoietin like 6)
- ANGPTL7 (angiopoietin like 7)
- ANO5 (anoctamin 5)
- ANO6 (anoctamin 6)
- APOH (apolipoprotein H)
- ARHGAP24 (Rho GTPase activating protein 24)
- ARHGAP35 (Rho GTPase activating protein 35)
- AXL (AXL receptor tyrosine kinase)
- BEND7 (BEN domain containing 7)
- BLOC1S3 (biogenesis of lysosomal organelles complex 1 subunit 3)
- BLOC1S4 (biogenesis of lysosomal organelles complex 1 subunit 4)
- CARMIL2 (capping protein regulator and myosin 1 linker 2)
- CD34 (CD34 molecule)
- CD40LG (CD40 ligand)
- CD44 (CD44 molecule)
- CHMP1B (charged multivesicular body protein 1B)
- CHMP2A (charged multivesicular body protein 2A)
- CHMP2B (charged multivesicular body protein 2B)
- CHMP3 (charged multivesicular body protein 3)
- CHMP4A (charged multivesicular body protein 4A)
- CHMP4B (charged multivesicular body protein 4B)
- CHMP4C (charged multivesicular body protein 4C)
- CHMP5 (charged multivesicular body protein 5)
- CHMP6 (charged multivesicular body protein 6)
- CHMP7 (charged multivesicular body protein 7)
- CLDN1 (claudin 1)
- COL5A1 (collagen type V alpha 1 chain)
- CTSG (cathepsin G)
- DDR1 (discoidin domain receptor tyrosine kinase 1)
- DGKA (diacylglycerol kinase alpha)
- DGKB (diacylglycerol kinase beta)
- DGKD (diacylglycerol kinase delta)
- DGKE (diacylglycerol kinase epsilon)
- DGKG (diacylglycerol kinase gamma)
- DGKH (diacylglycerol kinase eta)
- DGKI (diacylglycerol kinase iota)
- DGKK (diacylglycerol kinase kappa)
- DGKQ (diacylglycerol kinase theta)
- DGKZ (diacylglycerol kinase zeta)
- DYSF (dysferlin)
- F10 (coagulation factor X)
- F11 (coagulation factor XI)
- F12 (coagulation factor XII)
- F13A1 (coagulation factor XIII A chain)
- F13B (coagulation factor XIII B chain)
- F2 (coagulation factor II, thrombin)
- F2R (coagulation factor II thrombin receptor)
- F2RL1 (F2R like trypsin receptor 1)
- F2RL2 (coagulation factor II thrombin receptor like 2)
- F2RL3 (F2R like thrombin or trypsin receptor 3)
- F3 (coagulation factor III, tissue factor)
- F5 (coagulation factor V)
- F7 (coagulation factor VII)
- F8 (coagulation factor VIII)
- F9 (coagulation factor IX)
- FBLN1 (fibulin 1)
- FERMT3 (FERM domain containing kindlin 3)
- FGA (fibrinogen alpha chain)
- FGB (fibrinogen beta chain)
- FGG (fibrinogen gamma chain)
- FGL1 (fibrinogen like 1)
- FLNA (filamin A)
- FN1 (fibronectin 1)
- FZD7 (frizzled class receptor 7)
- GATA1 (GATA binding protein 1)
- GATA2 (GATA binding protein 2)
- GP1BA (glycoprotein Ib platelet subunit alpha)
- GP1BB (glycoprotein Ib platelet subunit beta)
- GP5 (glycoprotein V platelet)
- GP9 (glycoprotein IX platelet)
- HBEGF (heparin binding EGF like growth factor)
- HGFAC (HGF activator)
- HIF1A (hypoxia inducible factor 1 subunit alpha)
- HMOX1 (heme oxygenase 1)
- HRG (histidine rich glycoprotein)
- ITGA5 (integrin subunit alpha 5)
- ITGB3 (integrin subunit beta 3)
- ITPR3 (inositol 1,4,5-trisphosphate receptor type 3)
- KDR (kinase insert domain receptor)
- LACRT (lacritin)
- LOC694289
- LRG1 (leucine rich alpha-2-glycoprotein 1)
- MCAM (melanoma cell adhesion molecule)
- MMP12 (matrix metallopeptidase 12)
- MMRN1 (multimerin 1)
- MPIG6B (megakaryocyte and platelet inhibitory receptor G6b)
- MYH9 (myosin heavy chain 9)
- MYOF (myoferlin)
- NDNF (neuron derived neurotrophic factor)
- NPR2 (natriuretic peptide receptor 2)
- ODAM (odontogenic, ameloblast associated)
- P2RY1 (purinergic receptor P2Y1)
- P2RY12 (purinergic receptor P2Y12)
- PDCD10 (programmed cell death 10)
- PDPN (podoplanin)
- PEAR1 (platelet endothelial aggregation receptor 1)
- PF4 (platelet factor 4)
- PLET1 (placenta expressed transcript 1)
- PPIA (peptidylprolyl isomerase A)
- PRCP (prolylcarboxypeptidase)
- PROC (protein C, inactivator of coagulation factors Va and VIIIa)
- PROZ (protein Z, vitamin K dependent plasma glycoprotein)
- RAB3A (RAB3A, member RAS oncogene family)
- RAP2B (RAP2B, member of RAS oncogene family)
- RASA3 (RAS p21 protein activator 3)
- RHOA (ras homolog family member A)
- RHOC (ras homolog family member C)
- SERPINA10 (serpin family A member 10)
- SERPIND1 (serpin family D member 1)
- SLC6A4 (solute carrier family 6 member 4)
- STXBP1 (syntaxin binding protein 1)
- STXBP3 (syntaxin binding protein 3)
- SYT11 (synaptotagmin 11)
- SYT7 (synaptotagmin 7)
- THBD (thrombomodulin)
- THBS1 (thrombospondin 1)
- TLR4 (toll like receptor 4)
- TM9SF1 (transmembrane 9 superfamily member 1)
- TREML1 (triggering receptor expressed on myeloid cells like 1)
- TSPAN6 (tetraspanin 6)
- TUBB1 (tubulin beta 1 class VI)
- TYRO3 (TYRO3 protein tyrosine kinase)
- UBASH3B (ubiquitin associated and SH3 domain containing B)
- VAV1 (vav guanine nucleotide exchange factor 1)
- VAV2 (vav guanine nucleotide exchange factor 2)
- VAV3 (vav guanine nucleotide exchange factor 3)
- VEGFA (vascular endothelial growth factor A)
- VKORC1 (vitamin K epoxide reductase complex subunit 1)
- VWF (von Willebrand factor)
- WNT7A (Wnt family member 7A)
